negative regulation of interleukin-1-mediated signaling pathway
Gallus gallus, Gene Ontology annotations

Any process that stops, prevents or reduces the frequency, rate or extent of interleukin-1-mediated signaling pathway.

Identifier: GO:2000660
Synonyms: negative regulation of IL-1-mediated signaling pathway; negative regulation of interleukin-1-mediated signalling pathway
Parent terms: is a negative regulation of cytokine-mediated signaling pathway; is a regulation of interleukin-1-mediated signaling pathway
Regulates: negatively regulates interleukin-1-mediated signaling pathway
Aspect: biological process
Evidence codes: IBA biological aspect of ancestor; IEA electronic annotation

Genes annotated directly (3):
- OTUD4 (OTU deubiquitinase 4): involved in, IBA; IEA
- SIGIRR (single Ig and TIR domain containing): involved in, IEA
- TAX1BP1 (Tax1 binding protein 1): involved in, IEA
